PPR1 (Ppr1p)
Saccharomyces cerevisiae, TFLink, small-scale evidence

Targets (4):
- URA1 (dihydroorotate dehydrogenase): array technology/partial DNA sequence identification by hybridization,footprinting,quantitative reverse transcription pcr [Yeastract]; PMID 26479519, 2204810, 20385592, 24170807
- URA4 (dihydroorotase): array technology/partial DNA sequence identification by hybridization,footprinting,quantitative reverse transcription pcr [Yeastract]; PMID 26479519, 2204810, 20385592, 24170807
- URA3 (orotidine-5'-phosphate decarboxylase): footprinting,quantitative reverse transcription pcr [Yeastract]; PMID 26479519, 2204810, 24170807
- MSN4 (stress-responsive transcriptional activator MSN4): quantitative reverse transcription pcr [Yeastract]; PMID 26479519, 24170807
